GO Biological Process Annotations 2023
Organism: Homo sapiens
Source: Harmonizome
curated annotations of genes with biological processes

## negative regulation of osteoclast proliferation
Any process that decreases the rate, frequency, or extent of the multiplication or reproduction of osteoclasts, resulting in the expansion of an osteoclast cell population. (Gene Ontology, GO_0090291)
Genes: GREM1, TNFAIP3

## positive regulation of peroxidase activity
Any process that activates or increases the frequency, rate or extent of peroxidase activity. (Gene Ontology, GO_2000470)
Genes: SIRT3, SNCA

## CMP-N-acetylneuraminate biosynthetic process
Genes: NANS

## alanine catabolic process
The chemical reactions and pathways resulting in the breakdown of alanine, 2-aminopropanoic acid. (Gene Ontology, GO_0006524)
Genes: AGXT, AOC1

## de novo centriole assembly
Centriole assembly in which a centriole arises de novo by a process involving an electron dense structure known as a deuterosome, rather than by duplication of an existing centriole. (Gene Ontology, GO_0098535)
Genes: DEUP1, CCDC78, CEP152, CEP63, PLK4

## negative regulation of endocytic recycling
Genes: ARHGAP1, ARHGAP8

## adenosine catabolic process
The chemical reactions and pathways resulting in the breakdown of adenosine, adenine riboside, a ribonucleoside found widely distributed in cells of every type as the free nucleoside and in combination in nucleic acids and various nucleoside coenzymes. (Gene Ontology, GO_0006154)
Genes: ADA, MAPDA, TADA2A

## glucosamine metabolic process
The chemical reactions and pathways involving glucosamine (2-amino-2-deoxyglucopyranose), an aminodeoxysugar that occurs in combined form in chitin. (Gene Ontology, GO_0006041)
Genes: GNPDA1, GNPDA2, PGM3

## hexitol catabolic process
The chemical reactions and pathways resulting in the breakdown of hexitols, any alditol with a chain of six carbon atoms in the molecule. (Gene Ontology, GO_0019407)
Genes: SORD

## auditory receptor cell development
The process whose specific outcome is the progression of an auditory receptor cell over time, from its formation to the mature structure. Cell development does not include the steps involved in committing a cell to a specific fate. (Gene Ontology, GO_0060117)
Genes: LRTOMT, PDZD7, SLC4A7

## ceramide 1-phosphate transport
The directed movement of a ceramide 1-phosphate into, out of or within a cell, or between cells, by means of some agent such as a transporter or pore. (Gene Ontology, GO_1902389)
Genes: CPTP

## positive regulation of fat cell proliferation
Any process that activates or increases the rate or extent of fat cell proliferation. (Gene Ontology, GO_0070346)
Genes: PID1, VSTM2A

## cell proliferation in midbrain
The multiplication or reproduction of cells, resulting in the expansion of a cell population in the midbrain. (Gene Ontology, GO_0033278)
Genes: RYK, WNT2, WNT3A

## mitochondrial ncRNA surveillance
The set of processes involved in identifying and degrading defective or aberrant non-coding RNA transcripts (ncRNAs) within the mitochondrion. (Gene Ontology, GO_0035945)
Genes: SUPV3L1

## sinoatrial node cell fate commitment
Genes: TBX18

## tRNA wobble position uridine thiolation
The process in which a uridine residue at position 34 in the anticodon of a tRNA is post-transcriptionally thiolated at the C2 position. This process involves transfer of a sulfur from cysteine to position C2 by several steps. (Gene Ontology, GO_0002143)
Genes: CTU1, CTU2, MOCS3, TRMU

## deactivation of mitotic spindle assembly checkpoint
Genes: MAD2L1BP, PRAP1

## L-histidine import across plasma membrane
Genes: SLC38A3, SLC7A1

## regulation of protein maturation
Genes: CLN3, PRSS37, RNF139, TFR2

## regulation of renal phosphate excretion
Any process that modulates the frequency, rate or extent of renal phosphate excretion. (Gene Ontology, GO_1903402)
Genes: STC1

## suckling behavior
Specific behavior of a newborn or infant mammal that results in the derivation of nourishment from the breast. (Gene Ontology, GO_0001967)
Genes: PEX13, UBR3

## regulation of protein-glutamine gamma-glutamyltransferase activity
Genes: CD200, PLAAT4

## lysophospholipid translocation
Genes: MFSD2A

## tRNA C5-cytosine methylation
Genes: NSUN3, NSUN6

## carbohydrate transport
The directed movement of carbohydrate into, out of or within a cell, or between cells, by means of some agent such as a transporter or pore. Carbohydrates are any of a group of organic compounds based of the general formula Cx(H2O)y. (Gene Ontology, GO_0008643)
Genes: SLC2A5, SLC50A1, SLC5A1

## basophil activation involved in immune response
A change in morphology and behavior of a basophil resulting from exposure to a cytokine, chemokine, soluble factor, or to (at least in mammals) an antigen which the basophil has specifically bound via IgE bound to Fc-epsilonRI receptors, leading to the initiation or perpetuation of an immune response. (Gene Ontology, GO_0002276)
Genes: ENPP3, KARS1

## positive regulation of aldosterone secretion
Any process that activates or increases the frequency, rate or extent of aldosterone secretion. (Gene Ontology, GO_2000860)
Genes: C1QTNF1

## membrane disassembly
The controlled breakdown of any cell membrane in the context of a normal process such as autophagy. (Gene Ontology, GO_0030397)
Genes: AKAP8L, DCTN1, PLAAT3, PLK1

## regulation of calcineurin-mediated signaling
Genes: CLEC7A, EFHB, PLCG2, SLC8A2

## regulation of reciprocal meiotic recombination
Any process that modulates the frequency, rate or extent of recombination during meiosis. Reciprocal meiotic recombination is the cell cycle process in which double strand breaks are formed and repaired through a double Holliday junction intermediate. (Gene Ontology, GO_0010520)
Genes: PRDM7, PRDM9, RAD51AP1

